MP_ABNORMAL_BASAL_LAMINA_MORPHOLOGY
Mus musculus, MSigDB 2026.2.Mm, Mammalian Phenotype Ontology

any structural anomaly of the sheet of extracellular matrix characteristically situated under epithelial cells, around muscles, nerves, capillaries, and fat cells, and situated between these elements and the underlying or surrounding connective tissue

Exact source: MP:0004273

Members (6):
Pomgnt2 Reck Lamc2 Crim1 Gas2 Lama2
